Organism: Caenorhabditis elegans
Source: Alliance of Genome Resources curated wild-type expression

Genes expressed here (50):
- syg-1 (Ig-like domain-containing protein;Synaptogenesis protein syg-1): (Nematoda Life Stage, in situ reporter) PMID:19341471; (Nematoda Life Stage, in situ reporter) PMID:17612406
- npr-22 (Neuropeptide receptor 22): (Nematoda Life Stage, in situ reporter) PMID:28847365
- unc-3 (Transcription factor unc-3): (L2 larva Ce, immunohistochemistry) PMID:18817768; (L3 larva Ce, immunohistochemistry) PMID:18817768; 1 more
- del-1 (Amiloride-sensitive sodium channel subunit alpha;Degenerin del-1): (L3 larva Ce, in situ reporter) PMID:27729432; (L4 larva Ce, in situ reporter) PMID:27729432; 2 more
- F08G12.1 (Rab-like protein 6): (Nematoda Life Stage, in situ reporter) PMID:18284693
- acr-5 (Acetylcholine receptor subunit alpha-type acr-5): (Nematoda Life Stage, in situ reporter) PMID:10557206
- lgc-36 (Ligand-Gated ion Channel): (Nematoda Life Stage, in situ reporter) PMID:27740909
- dbl-1 (Protein dbl-1): (Nematoda Life Stage, in situ reporter) PMID:10021351
- trp-1 (Transient receptor ion channel domain-containing protein;Transient-receptor-potential-like protein): (Nematoda Life Stage, in situ reporter) PMID:17612406; (Nematoda Life Stage, in situ reporter) PMID:15780142
- acr-2 (Acetylcholine receptor subunit beta-type acr-2): (Nematoda Life Stage, in situ reporter) PMID:20962215; (Nematoda Life Stage, in situ reporter) PMID:20027209; 1 more
- acr-12 (AcetylCholine Receptor): (Nematoda Life Stage, in situ reporter) PMID:23536067
- tig-2 (TGF-beta family profile domain-containing protein): (Nematoda Life Stage, in situ reporter) PMID:17612406; (Nematoda Life Stage, in situ reporter) PMID:15780142
- lgc-38 (Gamma-aminobutyric acid receptor subunit beta): (Nematoda Life Stage, in situ reporter) PMID:27740909
- srab-4 (Serpentine Receptor, class AB (Class A-like)): (Nematoda Life Stage, in situ reporter) PMID:15618405
- bnc-1 (Basonuclin zinc finger protein homolog): (adult Ce, expression assay) PMID:28056346; (larva Ce, expression assay) PMID:28056346
- unc-40 (Netrin receptor unc-40): (Nematoda Life Stage, in situ reporter) PMID:8861903
- efl-3 (Transcription factor efl-3): (Nematoda Life Stage, in situ reporter) PMID:21596899
- acr-14 (AcetylCholine Receptor): (Nematoda Life Stage, in situ reporter) PMID:15780142; (Nematoda Life Stage, in situ reporter) PMID:17612406
- lin-29 (C2H2-type domain-containing protein;Zinc finger transcription factor lin-29): (L4 larva Ce, expression assay) PMID:30599092; (adult Ce, expression assay) PMID:30599092
- fmi-1 (Cadherin EGF LAG seven-pass G-type receptor fmi-1): (Nematoda Life Stage, in situ reporter) PMID:22442082
- crim-1: (Nematoda Life Stage, in situ reporter) PMID:17869238
- inx-12 (Innexin-12): (Nematoda Life Stage, in situ reporter) PMID:19621339
- nlp-21 (Neuropeptide-Like Protein): (Nematoda Life Stage, in situ reporter) PMID:17612406
- nssp-84 (neuronal small secreted protein): (Nematoda Life Stage, in situ reporter) PMID:18284693
- rpy-1 (43 kDa receptor-associated protein of the synapse homolog): (Nematoda Life Stage, in situ reporter) PMID:15780142; (Nematoda Life Stage, in situ reporter) PMID:17612406
- mec-12 (Detyrosinated tubulin alpha-3 chain): (Nematoda Life Stage, in situ reporter) PMID:17612406
- lgc-46 (putative ligand-gated ion channel 46): (Nematoda Life Stage, in situ reporter) PMID:17612406
- gpr-158 (G-protein coupled receptors family 3 profile domain-containing protein): (Nematoda Life Stage, in situ reporter) PMID:17612406
- unc-8 (Degenerin unc-8): (Nematoda Life Stage, in situ reporter) PMID:9010209
- tba-1 (Tubulin alpha chain): (Nematoda Life Stage, in situ reporter) PMID:7742369
- plr-1 (putative E3 ubiquitin-protein ligase plr-1): (Nematoda Life Stage, in situ reporter) PMID:25448694
- acc-4 (Acetylcholine-gated ion channel acc-4;Ligand-Gated ion Channel): (Nematoda Life Stage, in situ reporter) PMID:17612406
- rig-6 (Contactin rig-6): (Nematoda Life Stage, in situ reporter) PMID:19341471
- inx-3 (Innexin-3): (Nematoda Life Stage, in situ reporter) PMID:19621339
- unc-32 (V-type proton ATPase 116 kDa subunit a 1): (Nematoda Life Stage, in situ reporter) PMID:11110798
- twk-7 (TWiK family of potassium channels protein 7): (Nematoda Life Stage, in situ reporter) PMID:27535928
- unc-77 (Sodium leak channel NALCN): (Nematoda Life Stage, in situ reporter) PMID:15780142; (Nematoda Life Stage, in situ reporter) PMID:17612406
- F55C12.4 (uncharacterized protein): (Nematoda Life Stage, in situ reporter) PMID:17612406; (Nematoda Life Stage, in situ reporter) PMID:15780142
- srx-3 (7TM GPCR serpentine receptor class x (Srx) domain-containing protein): (Nematoda Life Stage, in situ reporter) PMID:29293491
- nanp-1 (Phosphoglycolate phosphatase): (Nematoda Life Stage, in situ reporter) PMID:17612406; (Nematoda Life Stage, in situ reporter) PMID:15780142
- unc-9 (Innexin;Innexin unc-9): (Nematoda Life Stage, in situ reporter) PMID:19621339
- gab-1 (Gamma-aminobutyric acid receptor subunit beta): (Nematoda Life Stage, in situ reporter) PMID:27740909
- unc-63 (Acetylcholine receptor subunit alpha-type unc-63): (Nematoda Life Stage, in situ reporter) PMID:15280391
- lgc-35 (Gamma-aminobutyric acid receptor subunit beta): (Nematoda Life Stage, in situ reporter) PMID:25673867
- glr-4 (GLutamate Receptor family (AMPA)): (Nematoda Life Stage, in situ reporter) PMID:25913400
- lgc-37 (Ligand-Gated ion Channel): (Nematoda Life Stage, in situ reporter) PMID:27740909
- unc-7 (Innexin;Innexin unc-7): (Nematoda Life Stage, in situ reporter) PMID:19432959
- sto-4 (Stomatin-4): (Nematoda Life Stage, in situ reporter) PMID:17612406
- acr-15 (Acetylcholine receptor subunit alpha-type acr-15): (Nematoda Life Stage, in situ reporter) PMID:17612406
- egl-44 (TEA domain-containing protein;Transcription enhancer factor-like protein egl-44): (Nematoda Life Stage, in situ reporter) PMID:30291162

Further genes annotated to more specific terms (36):
- ace-2 (Carboxylic ester hydrolase)
- ceh-100 (Homeobox domain-containing protein)
- ceh-12 (Homeobox domain-containing protein;Homeobox protein ceh-12)
- ceh-13 (Homeobox protein ceh-13)
- ceh-18 (Homeobox protein ceh-18;POU domain protein)
- ceh-20 (Homeobox protein ceh-20)
- ceh-21 (Homeobox protein ceh-21)
- ceh-30 (Homeobox protein ceh-30)
- ceh-38 (Homeobox protein ceh-38;One cut domain family member)
- ceh-39 (Homeobox protein ceh-39)
- ceh-41 (Homeobox domain-containing protein)
- ceh-44 (Homeobox protein cut-like ceh-44)
- ceh-48 (One cut domain family member)
- ceh-58 (Homeobox domain-containing protein)
- ceh-74 (Homeobox domain-containing protein)
- ceh-82 (Homeobox domain-containing protein)
- ceh-88 (Homeobox domain-containing protein)
- ceh-89 (Homeodomain-only protein)
- cfi-1 (AT-rich interactive domain-containing protein cfi-1)
- cho-1 (High-affinity choline transporter 1)
- cog-1 (Homeobox domain-containing protein)
- exc-7 (RRM domain-containing protein)
- flp-3 (TPLGTMRF-amide)
- lin-11 (Protein lin-11)
- lin-39 (Homeobox protein lin-39)
- lin-41 (Protein lin-41)
- mab-5 (Homeobox protein mab-5)
- nmgp-1 (Neuronal Membrane GlycoProtein)
- nsy-7 (Transcription factor nsy-7)
- pag-3 (Zinc finger protein GFI1 homolog pag-3)
- ptl-1 (Microtubule-associated protein)
- unc-17 (Vesicular acetylcholine transporter unc-17)
- unc-6 (Netrin unc-6)
- unc-62 (Homeobox protein unc-62)
- vab-3 (Paired box protein 6 homolog)
- zfh-2 (Zinc Finger and Homeobox;Zinc finger homeobox protein 4;Zinc finger protein)

Structure: VB neuron
Neuron class of eleven motoneurons, distributed along the ventral cord, which innervate ventral body muscles.
Identifier: WBbt:0005336
Parent terms: is a motor neuron; is a cholinergic neuron
Child terms with annotated genes: VB11 (36); VB10 (36); VB9 (37); VB8 (37); VB7 (38); VB6 (37); VB5 (39); VB4 (39); VB3 (37); VB2 (33); VB1 (33)
